Organism: Sus scrofa
Source: Gene Ontology annotations
Aspect: biological process
Evidence codes: IEA electronic annotation

Genes annotated directly (1):
- SFRP1 (secreted frizzled related protein 1): involved in, IEA

GO term: negative regulation of B cell differentiation
Any process that stops, prevents, or reduces the frequency, rate or extent of B cell differentiation.
Identifier: GO:0045578
Synonyms: down regulation of B cell differentiation; down-regulation of B cell differentiation; downregulation of B cell differentiation; negative regulation of B lymphocyte differentiation; negative regulation of B-cell differentiation; negative regulation of B-lymphocyte differentiation
Parent terms: is a regulation of B cell differentiation; is a negative regulation of lymphocyte differentiation; is a negative regulation of B cell activation
Regulates: negatively regulates B cell differentiation
